adult antennal lobe projection neuron VM7 adPN
Drosophila melanogaster, Alliance of Genome Resources curated wild-type expression

Adult uniglomerular antennal lobe projection neuron from the ad neuroblast lineage with dendrites that mainly innervate a VM7 antennal lobe glomerulus.

Identifier: FBbt:00067358
Synonyms: VM7 adPN
Parent terms: is a secondary neuron; is a antennal lobe projection neuron to mushroom body; is a adult antennal lobe projection neuron to lateral horn; is a adult uniglomerular antennal lobe projection neuron adPN
Child terms with annotated genes: adult antennal lobe projection neuron VM7v adPN (1)

Genes expressed here (3):
- Chi (Chip): (adult stage, immunohistochemistry) PMID:17276922
- acj6 (abnormal chemosensory jump 6): (adult stage, in situ reporter) PMID:20808769; (adult stage, immunohistochemistry) PMID:17276922
- tup (tailup): (adult stage, immunohistochemistry) PMID:17276922
